Organism: Homo sapiens
Source: Harmonizome dataset PFOCR Pathway Figure Associations 2023
Set type: pathway

Genes (8):
UROD, ASL, UROS, FECH, ALAD, CPS1, PPOX, OTC

Set: PMC2909654__F5
Examples of human disease phenotype correlations in the absence of metabolite sharing but detected by flux correlations (Pathway Figure Optical Character Recognition, )
Study: PMC2909654
Link: https://pfocr.wikipathways.org/figures/PMC2909654__F5.html
